coagulation
Rattus norvegicus, Gene Ontology annotations

The process in which a fluid solution, or part of it, changes into a solid or semisolid mass.

Identifier: GO:0050817
Synonyms: clotting
Parent terms: is a multicellular organismal process
Child terms with annotated genes: blood coagulation (127)
Aspect: biological process
Evidence codes: IEA electronic annotation; ISO sequence orthology

Genes annotated directly (3):
- Semg1 (semenogelin 1): involved in, ISO
- Svs3a (seminal vesicle secretory protein 3A): involved in, IEA
- Svs3b (seminal vesicle secretory protein 3B): involved in, IEA

Further genes annotated to more specific terms (127):
- F7 (coagulation factor VII)
- Pdia6 (protein disulfide isomerase family A, member 6)
- Tspan9 (tetraspanin 9)
- Gla (galactosidase, alpha)
- Gp9 (glycoprotein IX (platelet))
- P2ry1 (purinergic receptor P2Y1)
- Angpt4 (angiopoietin 4)
- Pear1 (platelet endothelial aggregation receptor 1)
- F9 (coagulation factor IX)
- Ctsg (cathepsin G)
- F2r (coagulation factor II (thrombin) receptor)
- Vwf (von Willebrand factor)
- Shh (sonic hedgehog signaling molecule)
- Slc6a4 (solute carrier family 6 member 4)
- Proz (protein Z, vitamin K-dependent plasma glycoprotein)
- Plg (plasminogen)
- Gnas (GNAS complex locus)
- Klkb1 (kallikrein B1)
- Stxbp3 (syntaxin binding protein 3)
- Stxbp1 (syntaxin binding protein 1)
- Itpr3 (inositol 1,4,5-trisphosphate receptor, type 3)
- Fgg (fibrinogen gamma chain)
- Cfh (complement factor H)
- Comp (cartilage oligomeric matrix protein)
- P2ry12 (purinergic receptor P2Y12)
- Serpine2 (serpin family E member 2)
- Treml1 (triggering receptor expressed on myeloid cells-like 1)
- Fn1 (fibronectin 1)
- Dtnbp1 (dystrobrevin binding protein 1)
- Fgb (fibrinogen beta chain)
- Pik3cb (phosphatidylinositol-4,5-bisphosphate 3-kinase, catalytic subunit beta)
- Hrg (histidine-rich glycoprotein)
- Papss2 (3'-phosphoadenosine 5'-phosphosulfate synthase 2)
- Gp6 (glycoprotein 6)
- Ano6 (anoctamin 6)
- Angptl4 (angiopoietin-like 4)
- Adra2b (adrenoceptor alpha 2B)
- Thbd (thrombomodulin)
- Cfhr2 (complement factor H-related 2)
- F5 (coagulation factor V)
- F2 (coagulation factor II, thrombin)
- Cfhr2l1 (complement factor H-related 2-like 1)
- Srf (serum response factor)
- Angptl6 (angiopoietin-like 6)
- Axl (Axl receptor tyrosine kinase)
- C1galt1c1 (C1GALT1-specific chaperone 1)
- Fzd6 (frizzled class receptor 6)
- Gna13 (G protein subunit alpha 13)
- Mpig6b (megakaryocyte and platelet inhibitory receptor G6b)
- Ubash3b (ubiquitin associated and SH3 domain containing, B)
- Apoh (apolipoprotein H)
- Pdia2 (protein disulfide isomerase family A, member 2)
- Cd40lg (CD40 ligand)
- Gp1bb (glycoprotein Ib platelet subunit beta)
- Gas6 (growth arrest specific 6)
- F11 (coagulation factor XI)
- Rap2b (RAP2B, member of RAS oncogene family)
- Ppial4d (peptidylprolyl isomerase A (cyclophilin A)-like 4D)
- Slc4a1 (solute carrier family 4 member 1 (Diego blood group))
- Angpt1 (angiopoietin 1)
- Serpind1 (serpin family D member 1)
- Adra2c (adrenoceptor alpha 2C)
- F13a1 (coagulation factor XIII A1 chain)
- Hps6 (HPS6, biogenesis of lysosomal organelles complex 2 subunit 3)
- Mmrn1 (multimerin 1)
- Adra2a (adrenoceptor alpha 2A)
- Hgfac (HGF activator)
- Ptprj (protein tyrosine phosphatase, receptor type, J)
- Fgl1 (fibrinogen-like 1)
- Angptl7 (angiopoietin like 7)
- Angptl2 (angiopoietin-like 2)
- Entpd1 (ectonucleoside triphosphate diphosphohydrolase 1)
- Rasa3 (RAS p21 protein activator 3)
- Hrgl1 (histidine-rich glycoprotein like 1)
- Mertk (MER proto-oncogene, tyrosine kinase)
- Fbln1 (fibulin 1)
- Il10rb (interleukin 10 receptor subunit beta)
- Pf4 (platelet factor 4)
- Ap3b1 (adaptor related protein complex 3 subunit beta 1)
- Plek (pleckstrin)
- Cfhr1 (complement factor H-related 1)
- Nbeal2 (neurobeachin-like 2)
- Cfhr4 (complement factor H-related 4)
- F2rl2 (coagulation factor II (thrombin) receptor-like 2)
- Rab27a (RAB27A, member RAS oncogene family)
- Hps1 (HPS1, biogenesis of lysosomal organelles complex 3 subunit 1)
- Pip5k1c (phosphatidylinositol-4-phosphate 5-kinase type 1 gamma)
- Tubb1 (tubulin, beta 1 class VI)
- Gp5 (glycoprotein V (platelet))
- P2rx1 (purinergic receptor P2X 1)
- F8 (coagulation factor VIII)
- Ptpn6 (protein tyrosine phosphatase, non-receptor type 6)
- Vkorc1 (vitamin K epoxide reductase complex, subunit 1)
- Thbs1 (thrombospondin 1)
- Entpd2 (ectonucleoside triphosphate diphosphohydrolase 2)
- F2rl3 (F2R like thrombin or trypsin receptor 3)
- Gp1ba (glycoprotein Ib platelet subunit alpha)
- Bloc1s3 (biogenesis of lysosomal organelles complex-1, subunit 3)
- Lnpk (lunapark, ER junction formation factor)
- Wnt3a (Wnt family member 3A)
- Pdgfra (platelet derived growth factor receptor alpha)
- Pdia4 (protein disulfide isomerase family A, member 4)
- F2rl1 (F2R like trypsin receptor 1)
- Proc (protein C, inactivator of coagulation factors Va and VIIIa)
- Lyst (lysosomal trafficking regulator)
- AABR07028902.1
- Tyro3 (TYRO3 protein tyrosine kinase)
- F3 (coagulation factor III, tissue factor)
- Tspan32 (tetraspanin 32)
- Angptl1 (angiopoietin-like 1)
- Bloc1s4 (biogenesis of lysosomal organelles complex 1 subunit 4)
- F12 (coagulation factor XII)
- Angpt2 (angiopoietin 2)
- Itgb3 (integrin subunit beta 3)
- Slc7a11 (solute carrier family 7 member 11)
- Pdia3 (protein disulfide isomerase family A, member 3)
- Fgl2 (fibrinogen-like 2)
- Ppia (peptidylprolyl isomerase A)
- Fga (fibrinogen alpha chain)
- Hps5 (HPS5, biogenesis of lysosomal organelles complex 2 subunit 2)
- Hps4 (HPS4, biogenesis of lysosomal organelles complex 3 subunit 2)
- F10 (coagulation factor X)
- Gata1 (GATA binding protein 1)
- F13b (coagulation factor XIII B chain)
- Fermt3 (FERM domain containing kindlin 3)
- Serpina10 (serpin family A member 10)
- Hnf4a (hepatocyte nuclear factor 4, alpha)
